Organism: Mus musculus
Source: MSigDB 2026.2.Mm, Mammalian Phenotype Ontology

Members (26):
- Alkbh1 (alkB homolog 1, histone H2A dioxygenase)
- Ano6 (anoctamin 6)
- Arl6 (ADP-ribosylation factor-like 6)
- Bmper (BMP-binding endothelial regulator)
- Bnc2 (basonuclin zinc finger protein 2)
- Csgalnact1 (chondroitin sulfate N-acetylgalactosaminyltransferase 1)
- Ctsk (cathepsin K)
- Dlx5 (distal-less homeobox 5)
- Ednra (endothelin receptor type A)
- Fgfr2 (fibroblast growth factor receptor 2)
- Gli3 (GLI-Kruppel family member GLI3)
- Gsk3a (glycogen synthase kinase 3 alpha)
- Hspg2 (perlecan (heparan sulfate proteoglycan 2))
- Hydin (HYDIN, axonemal central pair apparatus protein)
- Ibsp (integrin binding sialoprotein)
- Itgb1bp1 (integrin beta 1 binding protein 1)
- Lmna (lamin A)
- Prkra (protein kinase, interferon inducible double stranded RNA dependent activator)
- Rps6ka3 (ribosomal protein S6 kinase A3)
- Runx2 (runt related transcription factor 2)
- Sh3pxd2b (SH3 and PX domains 2B)
- Sox11 (SRY (sex determining region Y)-box 11)
- Suco (SUN domain containing ossification factor)
- Tbx1 (T-box 1)
- Thra (thyroid hormone receptor alpha)
- Tmco1 (transmembrane and coiled-coil domains 1)

Set: MP_WIDE_CRANIAL_SUTURES
an abnormally increased width of one or more cranial sutures for age-related norms, generally resulting from delayed suture closure
Exact source: MP:0030029
